Factor: INTS13 (integrator complex subunit 13) (part 4 of 5)
Species: Homo sapiens
Database: GTRD 20.06
Method: at least one ChIP-seq meta-cluster of the factor in the promoter, -1000 to +100 bp from the transcription start site

Bound genes, continued:
MIER3, MIF, MIF4GD, MIF4GD-DT, MIGA1, MIGA2, MIIP, MILIP, MILR1, MIMS1, MINCR, MINDY1, MINDY2, MINDY2-DT, MINDY3, MINK1, MINPP1, MIOS, MIPEP, MIPEPP3, MIPOL1, MIR100HG, MIR1267, MIR1284, MIR1289-1,
MIR1293, MIR1302-3, MIR142HG, MIR146B, MIR153-1, MIR1538, MIR155HG, MIR17HG, MIR181A2HG, MIR191, MIR193A, MIR1976, MIR199B, MIR2113HG, MIR2117HG, MIR219A1, MIR223HG, MIR22HG, MIR23A, MIR27A, MIR301B, MIR3065, MIR3124, MIR3142HG, MIR3143,
MIR3154, MIR3155A, MIR3178, MIR3180-4, MIR3180-5, MIR3181, MIR3188, MIR3190, MIR3202-2, MIR320A, MIR320C1, MIR345, MIR34AHG, MIR3613, MIR3621, MIR3649, MIR3661, MIR3665, MIR3667HG, MIR3678, MIR3681HG, MIR3686, MIR378A, MIR378D2HG, MIR3912,
MIR3913-1, MIR3925, MIR3928, MIR3936HG, MIR3939, MIR3945, MIR425, MIR4258, MIR4276, MIR4422HG, MIR4425, MIR4434, MIR4435-2HG, MIR4437, MIR4449, MIR4453HG, MIR4458HG, MIR4466, MIR4470, MIR4477A, MIR4479, MIR4482, MIR4487, MIR4488, MIR4505,
MIR4512, MIR4514, MIR4515, MIR4519, MIR4521, MIR4522, MIR4530, MIR4531, MIR4637, MIR4638, MIR4665, MIR4674, MIR4675, MIR4703, MIR4706, MIR4710, MIR4716, MIR4726, MIR4727, MIR4733, MIR4733HG, MIR4734, MIR4736, MIR4754, MIR4757,
MIR4777, MIR4795, MIR4999, MIR5087, MIR5091, MIR5093, MIR5188, MIR548AL, MIR548AQ, MIR548AW, MIR5684, MIR5695, MIR5696, MIR583, MIR6089, MIR609, MIR618, MIR638, MIR657, MIR6781, MIR6790, MIR6813, MIR6815, MIR6821, MIR6833,
MIR6853, MIR6855, MIR6860, MIR6876, MIR7111, MIR7155, MIR759, MIR760, MIR762HG, MIR7845, MIR8061, MIR8064, MIR933, MIR99AHG, MIRLET7I, MIRLET7IHG, MIS12, MIS18A, MIS18BP1, MISFA, MISO1, MITD1, MITF, MIX23, MKI67,
MKKS, MKLN1, MKLN1-AS, MKNK1, MKNK2, MKRN1, MKRN2, MKRN3, MKS1, MLC1, MLEC, MLF2, MLH1, MLH3, MLKL, MLLT1, MLLT10, MLLT3, MLLT6, MLST8, MLX, MLXIP, MLYCD, MMAB, MMACHC,
MMADHC, MMD, MMGT1, MMP11, MMP24OS, MMP25, MMP7, MMS19, MMS22L, MMUT, MN1, MNAT1, MND1, MNDA, MNMIP1, MNT, MOAP1, MOB1A, MOB1B, MOB3A, MOB3C, MOB4, MOCS2, MOCS2-DT, MOCS3,
MOGS, MOK, MON1A, MON1B, MON2, MORC2, MORC2-AS1, MORC3, MORF4L1, MORF4L2, MORN1, MORN2, MORN4, MORN5, MOSPD1, MOSPD2, MOSPD3, MOV10, MOV10L1, MPC1, MPC2, MPDU1, MPDU1-AS1, MPG, MPHOSPH10,
MPHOSPH6, MPHOSPH8, MPHOSPH9, MPI, MPLKIP, MPND, MPO, MPP1, MPPE1, MPRIP, MPV17, MPV17L2, MPZ, MPZL1, MPZL3, MR1, MRAS, MRC1, MRC2, MRE11, MREG, MRFAP1, MRFAP1L1, MRFAP1L2, MRGBP,
MRGPRG-AS1, MRI1, MRM1, MRM2, MRM3, MRNIP, MRNIP-DT, MRO, MROH1, MROH6, MROH7, MROH8, MRPL1, MRPL10, MRPL11, MRPL12, MRPL13, MRPL14, MRPL15, MRPL16, MRPL17, MRPL18, MRPL19, MRPL2, MRPL20,
MRPL20-AS1, MRPL21, MRPL22, MRPL24, MRPL27, MRPL3, MRPL30, MRPL32, MRPL33, MRPL34, MRPL35, MRPL36, MRPL37, MRPL38, MRPL39, MRPL4, MRPL40, MRPL41, MRPL42, MRPL44, MRPL45, MRPL46, MRPL47, MRPL48, MRPL49,
MRPL50, MRPL51, MRPL52, MRPL53, MRPL54, MRPL55, MRPL57, MRPL58, MRPL9, MRPS10, MRPS11, MRPS12, MRPS14, MRPS15, MRPS16, MRPS17, MRPS18A, MRPS18B, MRPS18C, MRPS2, MRPS21, MRPS22, MRPS23, MRPS24, MRPS25,
MRPS27, MRPS28, MRPS30, MRPS30-DT, MRPS31, MRPS31P5, MRPS33, MRPS34, MRPS35, MRPS5, MRPS6, MRPS7, MRPS9, MRRF, MRS2, MRTFA, MRTFB, MRTO4, MS4A14, MS4A4A, MSANTD2, MSANTD2-AS1, MSANTD3, MSANTD4, MSH2,
MSH3, MSH5, MSH5-SAPCD1, MSH6, MSI2, MSL1, MSL2, MSL3, MSLN, MSMO1, MSMP, MSN, MSRB1, MSRB2, MSRB3, MST1, MST1R, MSTO1, MT-ATP6, MT-ATP8, MT-CO1, MT-CO2, MT-CO3, MT-CYB, MT-ND3,
MT-ND4, MT-ND4L, MT-ND5, MT-ND6, MT-RNR2, MT-TD, MT-TE, MT-TG, MT-TH, MT-TK, MT-TL2, MT-TP, MT-TQ, MT-TR, MT-TS1, MT-TS2, MT-TT, MT-TV, MT-TW, MT1X, MT2A, MTA1, MTA1-DT, MTA2, MTAP,
MTARC2, MTBP, MTCH1, MTCH2, MTCL1, MTCL2, MTCO3P12, MTCP1, MTCYBP18, MTDH, MTERF1, MTERF2, MTERF3, MTERF4, MTF1, MTF2, MTFMT, MTFP1, MTFR1, MTFR1L, MTFR2, MTG1, MTG2, MTHFD1, MTHFD1L,
MTHFD2, MTHFD2L, MTHFD2P7, MTHFR, MTHFS, MTHFSD, MTIF2, MTIF3, MTLN, MTM1, MTMR1, MTMR10, MTMR12, MTMR14, MTMR2, MTMR3, MTMR4, MTMR8, MTMR9, MTNAP1, MTND6P4, MTO1, MTOR, MTPAP, MTPN,
MTR, MTRES1, MTREX, MTRF1, MTRF1L, MTRFR, MTRR, MTSS2, MTTP, MTURN, MTX1, MTX2, MTX3, MUC1, MUC12-AS1, MUL1, MUS81, MUTYH, MVB12A, MVD, MVK, MVP, MX1, MXD1, MXD3,
MXD4, MXI1, MXRA7, MYADM, MYB, MYBBP1A, MYBL1, MYBL2, MYC, MYCBP, MYCBP2, MYCBP2-AS1, MYCL, MYD88, MYDGF, MYG1, MYH10, MYH9, MYH9-DT, MYL11, MYL12-AS1, MYL12A, MYL12B, MYL5, MYL6,
MYL6B, MYL6B-AS1, MYLIP, MYNN, MYO10, MYO18A, MYO19, MYO1A, MYO1B, MYO1C, MYO1F, MYO1G, MYO5A, MYO5C, MYO9A, MYO9B, MYOF, MYOM1, MYOM2, MYORG, MYPN, MYPOP, MYRIP, MYSM1, MZB1,
MZF1, MZT1, MZT2A, MZT2B, N4BP1, N4BP2, N4BP2L1, N4BP2L2, N4BP3, NAA10, NAA15, NAA16, NAA20, NAA25, NAA30, NAA35, NAA38, NAA40, NAA50, NAA50P2, NAA60, NAA80, NAB1, NAB2, NABP1,
NABP2, NACA, NACC1, NADK, NADK2, NADSYN1, NAE1, NAF1, NAGA, NAGK, NAGLU, NAGPA, NAIF1, NALT1, NAMPT, NAMPT-AS1, NANOS1, NANOS3, NANP, NANS, NAP1L1, NAP1L4, NAPA, NAPB, NAPEPLD,
NAPG, NAPRT, NARF, NARF-AS2, NARS1, NARS2, NASP, NAT1, NAT10, NAT14, NAT9, NATD1, NAV1, NAXD, NAXD-AS1, NAXE, NBAS, NBEA, NBEAL1, NBEAL2, NBN, NBPF1, NBPF11, NBPF12, NBPF14,
NBPF15, NBPF19, NBPF25P, NBPF3, NBPF9, NBR1, NBR2, NCAPD2, NCAPD3, NCAPG, NCAPG2, NCAPH, NCAPH2, NCBP1, NCBP2, NCBP2AS2, NCBP3, NCDN, NCEH1, NCF2, NCF4, NCK1, NCK1-DT, NCKAP1L, NCKAP5L,
NCKIPSD, NCLN, NCOA1, NCOA2, NCOA3, NCOA4, NCOA5, NCOA6, NCOA7, NCOR1, NCR3LG1, NCSTN, NDC80, NDE1, NDEL1, NDFIP1, NDFIP2, NDFIP2-AS1, NDOR1, NDRG1, NDRG2, NDRG3, NDRG4, NDST1, NDST2,
NDST3, NDUFA10, NDUFA11, NDUFA12, NDUFA13, NDUFA2, NDUFA3, NDUFA5, NDUFA6, NDUFA6-DT, NDUFA7, NDUFA8, NDUFA9, NDUFAB1, NDUFAF1, NDUFAF2, NDUFAF3, NDUFAF4, NDUFAF5, NDUFAF6, NDUFAF7, NDUFAF8, NDUFB1, NDUFB10, NDUFB11,
NDUFB2, NDUFB2-AS1, NDUFB3, NDUFB4, NDUFB5, NDUFB6, NDUFB7, NDUFB8, NDUFB9, NDUFC1, NDUFC2, NDUFC2-KCTD14, NDUFS1, NDUFS2, NDUFS3, NDUFS4, NDUFS5, NDUFS6, NDUFS7, NDUFS8, NDUFV1, NDUFV1-DT, NDUFV2, NDUFV2-AS1, NDUFV3,
NEAT1, NECAB3, NECAP1, NECAP2, NECTIN1, NECTIN2, NEDD1, NEDD4, NEDD8, NEDD8-MDP1, NEDD9, NEGR1, NEIL2, NEIL3, NEK1, NEK10, NEK11, NEK2, NEK2-DT, NEK3, NEK4, NEK6, NEK7, NEK8, NEK9,
NELFA, NELFB, NELFCD, NELFE, NEMF, NEMP1, NEMP2, NEMP2-DT, NENF, NEPRO-AS1, NES, NET1, NETO2, NEU1, NEU3, NEURL2, NEURL3, NEURL4, NEUROG2, NEUROG2-AS1, NF1, NF1P6, NF2, NFAM1, NFAT5,
NFATC1, NFATC2IP, NFATC3, NFE2, NFE2L1, NFE2L1-DT, NFE2L2, NFE2L3, NFE4, NFIA, NFIB, NFIC, NFIL3, NFIX, NFKB1, NFKB2, NFKBIA, NFKBIB, NFKBID, NFKBIL1, NFKBIZ, NFRKB, NFS1, NFU1, NFX1,
NFXL1, NFYA, NFYB, NFYC, NGDN, NGFR, NGFR-AS1, NGLY1, NGRN, NHEJ1, NHERF1, NHERF2, NHLRC1, NHLRC2, NHLRC3, NHLRC4, NHP2, NHSL1, NHSL3, NIBAN1, NIBAN2, NIBAN3, NICN1, NICOL1, NIF3L1,
NIFK, NIFK-AS1, NIN, NINJ1, NINJ2, NINJ2-AS1, NIP7, NIPA1, NIPA2, NIPAL2, NIPBL, NIPSNAP1, NIPSNAP2, NIPSNAP3A, NIPSNAP3B, NISCH, NIT1, NIT2, NKAIN1, NKAIN4, NKAP, NKAPD1, NKAPP1, NKG7, NKIRAS1,
NKIRAS2, NKPD1, NKRF, NKTR, NKX2-3, NLE1, NLGN1, NLGN2, NLK, NLN, NLRC3, NLRC4, NLRC5, NLRP1, NLRP12, NLRP3, NLRX1, NMB, NMD3, NME1, NME1-NME2, NME2, NME3, NME4, NME6,
NME7, NMNAT1, NMNAT2, NMNAT3, NMRAL1, NMRK1, NMT1, NMT2, NNMT, NNT, NOA1, NOAZFP, NOB1, NOC2L, NOC3L, NOC4L, NOCT, NOD1, NOD2, NOG, NOL10, NOL11, NOL12, NOL3, NOL4L,
NOL6, NOL7, NOL8, NOL9, NOLC1, NOM1, NOMO1, NOMO2, NOMO3, NONO, NOP10, NOP14, NOP16, NOP2, NOP53, NOP56, NOP58, NOP9, NOPCHAP1, NORAD, NOS1AP, NOSIP, NOTCH1, NOTCH2, NOTCH2NLA,
NOTCH4, NOXA1, NOXO1, NPAS1, NPAT, NPBWR2, NPC1, NPC2, NPDC1, NPEPPS, NPEPPSP1, NPHP1, NPHP3, NPHP3-ACAD11, NPHP3-AS1, NPHP4, NPIPB2, NPL, NPLOC4, NPM1, NPM1P23, NPM2, NPM3, NPR1, NPR3,
NPRL2, NPRL3, NPTN, NPTX1, NPTXR, NPW, NPY1R, NQO1, NQO1-DT, NQO2, NQO2-AS1, NR1D1, NR1D2, NR1H2, NR1H3, NR1I2, NR2C1, NR2C2, NR2C2AP, NR2F1, NR2F2, NR2F6, NR3C1, NR3C2, NR4A1,
NR4A2, NR4A3, NR5A2, NR6A1, NRARP, NRAS, NRAV, NRBF2, NRBP1, NRDC, NRDE2, NREP, NRF1, NRG2, NRG4, NRIP1, NRIP3, NRIP3-DT, NRL, NRM, NRN1, NRP1, NRP2, NRROS, NRSN2,
NRSN2-AS1, NRXN1, NSA2, NSD1, NSD2, NSD3, NSDHL, NSFL1C, NSL1, NSMAF, NSMCE1, NSMCE1-DT, NSMCE2, NSMCE3, NSMCE4A, NSMF, NSRP1, NSUN2, NSUN3, NSUN4, NSUN5, NSUN5P1, NSUN5P2, NSUN6, NT5C,
NT5C2, NT5C3A, NT5DC1, NT5DC3, NT5M, NTAN1, NTAQ1, NTHL1, NTMT1, NTNG2, NTPCR, NUAK2, NUB1, NUBP1, NUBP2, NUBPL, NUCB1, NUCB2, NUCKS1, NUCLEOLIN, NUDCD2, NUDCD3, NUDT1, NUDT13, NUDT14,
NUDT16, NUDT16-DT, NUDT16L1, NUDT17, NUDT19, NUDT2, NUDT21, NUDT22, NUDT3, NUDT4, NUDT5, NUDT6, NUDT7, NUDT8, NUDT9, NUF2, NUFIP1, NUFIP2, NUMA1, NUMBL, NUP107, NUP133, NUP153, NUP155, NUP160,
NUP188, NUP205, NUP210, NUP214, NUP35, NUP37, NUP42, NUP43, NUP50, NUP50-DT, NUP54, NUP58, NUP62, NUP85, NUP88, NUP93, NUP93-DT, NUP98, NUPR1, NUS1, NUSAP1, NUTF2, NUTM1, NUTM2A-AS1, NUTM2B-AS1,
NXF1, NXN, NXPE3, NXT1, NXT2, OAF, OARD1, OAS2, OAS3, OASL, OASL2P, OAT, OAZ1, OAZ2, OAZ3, OBI1, OBSCN-AS1, OBSL1, OCEL1, OCIAD1, OCIAD2, OCRL, OCSTAMP, ODAD1, ODAD3,
ODAD4, ODC1, ODF2, ODF2L, ODR4, OFD1, OGA, OGDH, OGDHL, OGFOD1, OGFOD2, OGFOD3, OGFR, OGFRL1, OGG1, OGT, OIP5, OIP5-AS1, OLA1, OLFM2, OLIG1, OLMALINC, OLR1, OMA1, ONECUT3,
OPA1, OPA3, OPLAH, OPN3, OPRL1, OR10AA1P, OR5S1P, OR6C2, ORAI1, ORAI2, ORAI3, ORC1, ORC3, ORC4, ORC5, ORC6, ORMDL1, ORMDL2, ORMDL3, OS9, OSBP, OSBPL10, OSBPL11, OSBPL1A, OSBPL3,
OSBPL5, OSBPL7, OSBPL8, OSBPL9, OSCAR, OSER1, OSER1-DT, OSGEP, OSGEPL1, OSGEPL1-AS1, OSGIN1, OSGIN2, OSM, OSMR, OSR2, OSTC, OSTF1, OSTM1, OTOAP1, OTOP2, OTUB1, OTUB2, OTUD1, OTUD3, OTUD4,
OTUD5, OTUD6B, OTUD6B-AS1, OTUD7A, OTUD7B, OTULIN, OTULIN-DT, OTX1, OVCA2, OVOL1-AS1, OXA1L, OXA1L-DT, OXCT1, OXLD1, OXNAD1, OXR1, OXSM, OXSR1, P2RX1, P2RX4, P2RX5, P2RX5-TAX1BP3, P2RX7, P2RY14, P2RY2,
P2RY6, P2RY8, P3H1, P3H3, P4HA1, P4HB, P4HTM, PA2G4, PAAF1, PABIR1, PABIR2, PABIR3, PABPC1, PABPC1L, PABPC4, PABPN1, PACC1, PACRG, PACRGL, PACS1, PACS2, PACSIN1, PACSIN2, PACSIN3, PADI2,
PAF1, PAFAH1B1, PAFAH1B2, PAFAH1B3, PAFAH2, PAG1, PAGR1, PAICS, PAIP1, PAIP2, PAIP2B, PAK1, PAK1IP1, PAK2, PAK4, PALB2, PALD1, PALM, PALS1, PALS2, PAM, PAM16, PAN2, PAN3, PANK1,
PANK1-AS1, PANK2, PANK3, PANK4, PANX1, PANX2, PAOX, PAPOLA, PAPOLG, PAPSS1, PAQR3, PAQR4, PAQR8, PAQR9, PAQR9-AS1, PARAIL, PARD6A, PARD6B, PARD6G, PARG, PARGP1, PARK7, PARL, PARN, PARP1,
PARP10, PARP11, PARP12, PARP14, PARP16, PARP2, PARP3, PARP4, PARP6, PARP8, PARP9, PARPBP, PARS2, PARVB, PARVG, PASD1, PASK, PATJ, PATL1, PATL1-DT, PATL2, PATZ1, PAWRP1, PAX5, PAX6,
PAX8, PAXBP1, PAXBP1-AS1, PAXIP1, PAXIP1-DT, PBDC1, PBK, PBLD, PBRM1, PBX1, PBX2, PBX3, PBXIP1, PC, PCAT7, PCBD1, PCBD2, PCBP1, PCBP1-AS1, PCBP2, PCBP4, PCCB, PCDH7, PCDH9, PCDHB14,
PCDHB8, PCDHGA10, PCDHGC3, PCED1A, PCED1B, PCED1B-AS1, PCF11, PCGF1, PCGF2, PCGF3, PCGF3-AS1, PCGF5, PCGF6, PCID2, PCIF1, PCK2, PCLAF, PCLO, PCM1, PCMT1, PCMTD1, PCMTD2, PCNA, PCNP, PCNT,
PCNX1, PCNX3, PCNX4, PCNX4-DT, PCOLCE, PCOLCE-AS1, PCOLCE2, PCOTH, PCSK4, PCSK6, PCSK6-AS1, PCSK7, PCTP, PCYOX1, PCYOX1L, PCYT1A, PCYT1B, PCYT2, PDAP1, PDCD10, PDCD11, PDCD2, PDCD2L, PDCD4, PDCD5,
PDCD6, PDCD6IP, PDCD7, PDCL, PDCL3, PDE1B, PDE2A, PDE2A-AS1, PDE3A, PDE3B, PDE4A, PDE4B, PDE4D, PDE4D-AS1, PDE4DIP, PDE4DIPP6, PDE6B, PDE6D, PDE7A, PDE7B, PDE8A, PDF, PDGFA, PDGFA-DT, PDGFB,
PDGFC, PDGFRB, PDHA1, PDHB, PDHX, PDIA3, PDIA4, PDIA5, PDIA6, PDIK1L, PDK1, PDK2, PDK3, PDK4, PDLIM2, PDLIM4, PDLIM5, PDLIM7, PDP1, PDP2, PDPK1, PDPR, PDPR2P, PDRG1, PDS5A,
PDS5B, PDSS1, PDSS2, PDXDC1, PDXDC2P, PDXDC2P-NPIPB14P, PDXK, PDXP, PDXP-DT, PDZD11, PDZD7, PDZD8, PDZRN3, PEA15, PEAK1, PEAK3, PEBP4, PECAM1, PECR, PEDS1, PEDS1-UBE2V1, PEG10, PELATON, PELI1, PELI2,
PELI3, PELP1, PELP1-DT, PEMT, PEPD, PER1, PER2, PER3, PES1, PET100, PET117, PEX1, PEX10, PEX11B, PEX11G, PEX12, PEX13, PEX14, PEX16, PEX19, PEX2, PEX26, PEX3, PEX39, PEX5,
PEX5L, PEX6, PEX7, PFAS, PFDN1, PFDN2, PFDN4, PFDN5, PFKFB2, PFKFB3, PFKFB3-AS1, PFKFB4, PFKL, PFKM, PFKP, PFN1, PFN2, PFN4, PGAM1, PGAM5, PGAP1, PGAP2, PGAP3, PGAP4, PGAP6,
PGBD1, PGBD2, PGBD4, PGBD5, PGCKA1, PGD, PGGHG, PGGT1B, PGK1, PGLS, PGLS-DT, PGM1, PGM2, PGM2L1, PGM3, PGP, PGPEP1, PGRMC1, PGRMC2, PGS1, PHACTR1, PHACTR2, PHACTR2-AS1, PHACTR4, PHAF1,
PHAX, PHB1, PHB2, PHC1, PHC2, PHC3, PHETA1, PHF1, PHF10, PHF11, PHF12, PHF13, PHF14, PHF19, PHF2, PHF20, PHF20L1, PHF21A, PHF23, PHF24, PHF3, PHF5A, PHF6, PHF7, PHF8,
PHGDH, PHIP, PHKA2, PHKB, PHKG2, PHLDA1, PHLDA2, PHLDB1, PHLDB2, PHLPP1, PHOSPHO2, PHPT1, PHRF1, PHTF1, PHTF2, PHYH, PHYHD1, PHYKPL, PI16, PI4K2A, PI4K2B, PI4KA, PI4KB, PIAS1, PIAS2,
PIAS3, PIAS4, PIBF1, PICALM, PICK1, PICSAR, PIDD1, PIERCE1, PIERCE2, PIF1, PIGA, PIGB, PIGBOS1, PIGC, PIGF, PIGG, PIGH, PIGK, PIGL, PIGM, PIGN, PIGO, PIGO-AS1, PIGP, PIGQ,
PIGR, PIGS, PIGT, PIGU, PIGV, PIGW, PIGX, PIGZ, PIH1D1, PIH1D2, PIK3AP1, PIK3C2A, PIK3C2B, PIK3C3, PIK3CA, PIK3CA-DT, PIK3CB, PIK3CD, PIK3CD-AS1, PIK3CG, PIK3IP1, PIK3R1, PIK3R2, PIK3R3, PIK3R4,
PIK3R5-DT, PIKFYVE, PILRA, PIM1, PIM2, PIM3, PIMREG, PIN1, PIN1-DT, PIN4, PINK1, PINX1, PIP4K2A, PIP4K2B, PIP4K2C, PIP4P1, PIP4P2, PIP5K1A, PIP5K1B, PIP5KL1, PIPOX, PIR, PISD, PITHD1, PITPNA-AS1,
PITPNB, PITPNC1, PITRM1, PITX1, PITX3, PIWIL4, PJA1, PJA2, PJVK, PKD1, PKD1L2, PKD1L3, PKD1P6, PKD2, PKIB, PKM, PKMYT1, PKN1, PKN2, PKN3, PKNOX1, PKP4, PLA2G12A, PLA2G15, PLA2G2C,
PLA2G4C, PLA2G4D, PLA2G4E-AS1, PLA2G6, PLAA, PLAAT5, PLAC8, PLAG1, PLAGL1, PLAGL2, PLAU, PLAUR, PLBD1, PLBD1-AS1, PLBD2, PLCB2, PLCD1, PLCD3, PLCG1, PLCG1-AS1, PLCH1, PLCL1, PLCL2, PLCXD1, PLCXD2,
PLD1, PLD3, PLD6, PLEC, PLEK, PLEKHA1, PLEKHA2, PLEKHA3, PLEKHA4, PLEKHA5, PLEKHA8, PLEKHA8P1, PLEKHB2, PLEKHF2, PLEKHG2, PLEKHG4, PLEKHH1, PLEKHH3, PLEKHJ1, PLEKHM1, PLEKHM1P1, PLEKHM2, PLEKHM3, PLEKHN1, PLEKHO1,
PLEKHO2, PLGRKT, PLIN2, PLIN3, PLK1, PLK2, PLK3, PLK4, PLOD1, PLOD2, PLOD3, PLP2, PLPBP, PLPP1, PLPP3, PLPP5, PLPP6, PLPPR3, PLRG1, PLS1, PLS3-AS1, PLSCR1, PLSCR3, PLTP, PLXDC1,
PLXNA2, PLXNA3, PLXNB1, PLXNC1, PLXND1, PM20D2, PMAIP1, PMEL, PMF1, PMF1-BGLAP, PMFBP1, PML, PMM1, PMP22, PMPCA, PMPCB, PMS1, PMS2, PMS2CL, PMS2P3, PMS2P4, PMS2P7, PNISR, PNKD, PNKP,
PNMA1, PNN, PNN-AS1, PNO1, PNP, PNPLA1, PNPLA2, PNPLA3, PNPLA4, PNPLA6, PNPLA7, PNPLA8, PNPO, PNPT1, PNRC1, PNRC1-DT, PNRC2, POC1A, POC1B-GALNT4, POC5, PODXL, POFUT1, POFUT2, POFUT3, POFUT4,
POGK, POGLUT1, POGLUT2, POGLUT3, POGZ, POLA1, POLA2, POLB, POLD1, POLD2, POLD3, POLD4, POLDIP2, POLDIP3, POLE, POLE2, POLE3, POLE4, POLG, POLG-DT, POLG2, POLH, POLI, POLK, POLL,
POLM, POLN, POLQ, POLR1A, POLR1B, POLR1C, POLR1E, POLR1F, POLR1G, POLR1H, POLR1HASP, POLR2B, POLR2C, POLR2D, POLR2E, POLR2F, POLR2F-AS1, POLR2G, POLR2H, POLR2I, POLR2J, POLR2J2, POLR2J2-UPK3BL1, POLR2J3-UPK3BL2, POLR2J4,
POLR2K, POLR2L, POLR2M, POLR3A, POLR3B, POLR3C, POLR3D, POLR3E, POLR3F, POLR3G, POLR3GL, POLR3H, POLR3K, POLRMT, POM121, POM121C, POMGNT1, POMGNT2, POMK, POMP, POMT1, POMZP3, POP1, POP4, POP5,
POP7, POR, PORCN, PORCN-DT, POT1, POU2F1, POU4F1, POU6F1, PPA1, PPA2, PPAN, PPAN-P2RY11, PPARA, PPARD, PPARG, PPARGC1A, PPARGC1B, PPAT, PPCDC, PPCS, PPEF1, PPFIA1, PPFIA2-AS1, PPFIA3, PPFIA4,
PPFIBP1, PPFIBP2, PPHLN1, PPIA, PPIB, PPID, PPIE, PPIEL, PPIF, PPIG, PPIH, PPIL1, PPIL2, PPIL3, PPIL4, PPIL6, PPIP5K2, PPM1A, PPM1B, PPM1D, PPM1E, PPM1F, PPM1G, PPM1H, PPM1J,
PPM1K, PPM1K-DT, PPM1L, PPM1N, PPME1, PPOX, PPP1CA, PPP1CB, PPP1CC, PPP1R10, PPP1R11, PPP1R12A, PPP1R12A-AS1, PPP1R12B, PPP1R12C, PPP1R13B, PPP1R13B-DT, PPP1R13L, PPP1R14B, PPP1R14B-AS1, PPP1R15A, PPP1R15B, PPP1R16A, PPP1R16B, PPP1R18,
PPP1R2, PPP1R21, PPP1R26, PPP1R27, PPP1R35, PPP1R35-AS1, PPP1R37, PPP1R3B, PPP1R3C, PPP1R3D, PPP1R3E, PPP1R3F, PPP1R7, PPP1R8, PPP1R9A, PPP1R9B, PPP2CA, PPP2CB, PPP2R1A, PPP2R1B, PPP2R2A, PPP2R2D, PPP2R3A, PPP2R3B, PPP2R3C,
PPP2R5A, PPP2R5B, PPP2R5C, PPP2R5CP, PPP2R5D, PPP2R5E, PPP3CA, PPP3CA-DT, PPP3CB, PPP3CB-AS1, PPP3CC, PPP3R1, PPP4C, PPP4R1, PPP4R2, PPP4R3A, PPP4R3B, PPP4R3B-DT, PPP4R4, PPP5C, PPP5D1P, PPP6C, PPP6R1, PPP6R2, PPP6R3,
PPRC1, PPT1, PPT2, PPT2-EGFL8, PPTC7, PPWD1, PQBP1, PRADC1, PRAF2, PRAM1, PRAME, PRAME-AS, PRANCR, PRC1, PRCC, PRCP, PRDM1, PRDM10, PRDM10-DT, PRDM11, PRDM15, PRDM2, PRDM4, PRDM5, PRDM6-AS1,
PRDM8, PRDX1, PRDX2, PRDX3, PRDX4, PRDX5, PRDX6, PREB, PRECSIT, PRELID1, PRELID2, PRELID3A, PRELID3B, PRELID3BP5, PREP, PREPL, PREX1, PRH1, PRH1-PRR4, PRICKLE1, PRICKLE3, PRIM1, PRIM2, PRIMPOL, PRKAA1,
PRKAA2, PRKAB1, PRKAB1-AS1, PRKAB2, PRKACA, PRKACB, PRKAG1, PRKAG2, PRKAG3, PRKAR1A, PRKAR1B, PRKAR1B-AS1, PRKAR2A, PRKAR2A-AS1, PRKAR2B, PRKCA, PRKCB, PRKCD, PRKCE, PRKCH, PRKCI, PRKCQ, PRKCQ-AS1, PRKCSH, PRKCZ,
PRKD2, PRKD3, PRKD3-DT, PRKDC, PRKN, PRKRA, PRKRIP1, PRKX, PRMT1, PRMT2, PRMT2IP, PRMT3, PRMT5, PRMT5-DT, PRMT6, PRMT7, PRMT9, PRNP, PROC, PROCA1, PRODHLP, PROK2, PRORP, PRORSD1P, PROS1,
PROSER1, PROSER2-AS1, PROSER3, PRP4K, PRPF18, PRPF19, PRPF3, PRPF31, PRPF38A, PRPF38B, PRPF39, PRPF39-DT, PRPF4, PRPF40A, PRPF40B, PRPF6, PRPF8, PRPS1, PRPSAP1, PRPSAP2, PRR11, PRR12, PRR13, PRR14, PRR14L,
PRR15, PRR3, PRR4, PRR5, PRR5-ARHGAP8, PRR7, PRR9, PRRC1, PRRC2A, PRRC2B, PRRC2C, PRRG2, PRRG4, PRRT1, PRSS16, PRSS23, PRSS27, PRSS51, PRSS56, PRSS57, PRTG, PRTN3, PRUNE1, PRUNE2, PRXL2B,
PRXL2C, PSAP, PSAT1, PSCA, PSD, PSD4, PSEN1, PSEN2, PSENEN, PSIP1, PSKH1, PSMA1, PSMA2, PSMA3, PSMA3-AS1, PSMA4, PSMA5, PSMA6, PSMA7, PSMB1, PSMB10, PSMB2, PSMB3, PSMB4, PSMB5,
PSMB6, PSMB7, PSMB8, PSMB8-AS1, PSMB9, PSMC1, PSMC2, PSMC3, PSMC3IP, PSMC4, PSMC5, PSMC6, PSMD1, PSMD10, PSMD11, PSMD12, PSMD13, PSMD14, PSMD14-DT, PSMD2, PSMD3, PSMD4, PSMD5, PSMD6, PSMD7,
PSMD7-DT, PSMD8, PSMD9, PSME1, PSME2, PSME3, PSME3IP1, PSME4, PSMF1, PSMG1, PSMG2, PSMG3, PSMG3-AS1, PSMG4, PSPC1, PSPH, PSRC1, PSTK, PSTPIP1, PSTPIP2, PTAR1, PTBP1, PTBP2, PTBP3, PTCD1,
PTCD2, PTCD3, PTCH1, PTDSS1, PTDSS2, PTEN, PTENP1, PTENP1-AS, PTER, PTGER2, PTGER4, PTGES2, PTGES2-DT, PTGES3, PTGES3L, PTGES3L-AARSD1, PTGFRN, PTGR1, PTGR2, PTGR3, PTGS1, PTGS2, PTH1R, PTH2R, PTK2,
PTK2B, PTK6, PTMA, PTMS, PTOV1, PTOV1-AS1, PTP4A1, PTP4A2, PTPA, PTPDC1, PTPMT1, PTPN1, PTPN11, PTPN12, PTPN13, PTPN18, PTPN2, PTPN21, PTPN22, PTPN23, PTPN23-DT, PTPN4, PTPN6, PTPN7, PTPN9,
PTPRA, PTPRC, PTPRCAP, PTPRE, PTPRG, PTPRH, PTPRO, PTRH1, PTRH2, PTRHD1, PTS, PTTG1, PTTG1IP, PTX3, PTX4, PUDP, PUF60, PUM1, PUM2, PUM3, PURA, PURB, PURG, PUS1, PUS10,
PUS3, PUS7, PUS7L, PUSL1, PVRIG, PVT1, PWP1, PWP2, PWWP2A, PWWP2B, PWWP3A, PXK, PXMP2, PXMP4, PXN, PXN-AS1, PXT1, PXYLP1, PYCARD, PYCARD-AS1, PYCR1, PYCR2, PYCR3, PYGB, PYGL,
PYGO1, PYGO2, PYM1, PYROXD1, PYROXD2, PYURF, QARS1, QDPR, QKI, QNG1, QPCT, QPCTL, QRFP, QRFPR, QRICH1, QRSL1, QSER1, QSOX1, QSOX2, QTGAL, QTMAN, QTRT1, QTRT2, R3HCC1, R3HCC1L,
R3HDM1, R3HDM2, R3HDM2-DT, R3HDM4, RAB10, RAB11A, RAB11B, RAB11B-AS1, RAB11FIP1, RAB11FIP2, RAB11FIP3, RAB11FIP4, RAB11FIP5, RAB12, RAB13, RAB14, RAB15, RAB17, RAB17-DT, RAB18, RAB1A, RAB1B, RAB20, RAB21, RAB22A,
RAB23, RAB24, RAB26, RAB27A, RAB28, RAB29, RAB2A, RAB2B, RAB30, RAB30-DT, RAB31, RAB32, RAB33A, RAB33B, RAB33B-AS1, RAB35, RAB35-AS1, RAB37, RAB39A, RAB3A, RAB3C, RAB3D, RAB3GAP1, RAB3GAP2, RAB3IL1,
RAB3IP, RAB3IP-DT, RAB40C, RAB43, RAB44, RAB4A, RAB4A-AS1, RAB4B, RAB5A, RAB5B, RAB5C, RAB5IF, RAB6A, RAB7A, RAB7B, RAB8A, RAB8B, RAB9A, RABAC1, RABEP1, RABEP2, RABEPK, RABGAP1, RABGAP1L, RABGAP1L-DT,
RABGEF1, RABGGTA, RABGGTB, RABIF, RABL2A, RABL2B, RABL3, RABL6, RAC1, RAC2, RAC3, RACGAP1, RACK1, RAD1, RAD17, RAD18, RAD21, RAD21-AS1, RAD23A, RAD23B, RAD50, RAD51AP1, RAD51C, RAD51D, RAD52,
RAD54B, RAD54L, RAD9A, RAD9B, RAE1, RAET1K, RAF1, RAG1, RAG2, RAI1, RALA, RALB, RALBP1, RALGAPA1, RALGAPA1P1, RALGAPA2, RALGAPB, RALGDS, RALGPS1, RALGPS2, RALY, RAMAC, RAMACL, RAMP1, RAN,
RANBP1, RANBP10, RANBP2, RANBP3, RANBP3-DT, RANBP6, RANBP9, RANGAP1, RANGRF, RAP1B, RAP1GAP, RAP1GAP2, RAP1GDS1, RAP2A, RAP2B, RAP2C, RAP2C-AS1, RAPGEF1, RAPGEF2, RAPGEF3, RAPGEF4, RAPGEF6, RARA, RARG, RARS1,
RARS2, RASA1, RASA2, RASA4, RASA4B, RASAL1, RASAL2, RASAL2-AS1, RASAL3, RASD2, RASGEF1B, RASGRP1, RASGRP2, RASGRP3, RASGRP4, RASIP1, RASSF1, RASSF1-AS1, RASSF2, RASSF3, RASSF3-AS1, RASSF4, RASSF5, RASSF7, RASSF8-AS1,
RAVER1, RAVER2, RB1, RB1-DT, RB1CC1, RBAK, RBAK-RBAKDN, RBBP4, RBBP5, RBBP6, RBBP7, RBBP8, RBBP9, RBCK1, RBFA, RBFADN, RBFOX2, RBIS, RBKS, RBL1, RBL2, RBM10, RBM11, RBM12, RBM12B,
RBM12B-DT, RBM14, RBM14-RBM4, RBM15, RBM15-AS1, RBM15B, RBM17, RBM18, RBM19, RBM22, RBM23, RBM25, RBM26, RBM26-AS1, RBM27, RBM27-POU4F3, RBM28, RBM3, RBM33, RBM33-DT, RBM34, RBM38, RBM39, RBM4, RBM41,
RBM42, RBM43, RBM45, RBM48, RBM4B, RBM5, RBM6, RBM7, RBM8A, RBMS1, RBMX, RBMX2, RBMXL1, RBPJ, RBSN, RBX1, RC3H1, RC3H1-DT, RC3H2, RCAN1, RCAN3, RCBTB1, RCBTB2, RCC1, RCC1L,
RCC2, RCCD1, RCE1, RCHY1, RCL1, RCN1, RCN2, RCOR1, RCOR2, RCOR3, RCSD1, RCVRN, RDH10, RDH10-AS1, RDH11, RDH13, RDH14, RDM1, RDM1P5, RDUR, RECK, RECQL, RECQL4, RECQL5, REEP2,
REEP3, REEP4, REEP5, REEP6, REL, REL-DT, RELA, RELB, RELCH, RELL1, RELT, REN, REPIN1, REPS1, REPS2, RER1, RERE, RESF1, REST, RET, RETN, RETREG1, RETREG2, RETREG3, RETSAT,
REV1, REV3L, REX1BD, REXO1, REXO2, REXO4, REXO5, RF02164, RFC1, RFC2, RFC3, RFC4, RFC5, RFESD, RFFL, RFK, RFT1, RFTN1, RFX1, RFX2, RFX2-AS1, RFX3, RFX5, RFX5-AS1, RFX7,
RFX8, RFXANK, RFXAP, RGCC, RGL1, RGL2, RGP1, RGS1, RGS10, RGS12, RGS14, RGS16, RGS18, RGS19, RGS2, RGS20, RGS3, RGS5, RGS9, RGS9BP, RHBDD2, RHBDD3, RHBDF1, RHBDF2, RHCE,
RHEB, RHEBL1, RHEX, RHNO1, RHOA, RHOB, RHOBTB1, RHOBTB2, RHOBTB3, RHOC, RHOF, RHOG, RHOH, RHOQ, RHOT1, RHOT1P1, RHOT2, RHPN1, RHPN1-AS1, RHPN2, RIBC1, RIC1, RIC8A, RIC8B, RICTOR,
RIDA, RIF1, RIGI, RILPL2, RIMKLB, RIMOC1, RIMS3, RIN1, RIN3, RING1, RINL, RINT1, RIOK1, RIOK2, RIOK3, RIOX2, RIPK1, RIPK2, RIPOR1, RIT1, RITA1, RLF, RLIG1, RLIM, RMC1,
RMDN1, RMDN3, RMI1, RMI2, RMND1, RMND5A, RMND5B, RMP24, RMP24P1, RMP64, RMRP, RN7SK, RN7SKP11, RN7SKP114, RN7SKP175, RN7SKP190, RN7SKP276, RN7SL1, RN7SL111P, RN7SL187P, RN7SL2, RN7SL251P, RN7SL254P, RN7SL346P, RN7SL371P,
RN7SL382P, RN7SL444P, RN7SL446P, RN7SL521P, RN7SL525P, RN7SL52P, RN7SL555P, RN7SL657P, RN7SL688P, RN7SL692P, RN7SL774P, RN7SL832P, RNA5S12, RNA5S17, RNA5SP146, RNA5SP155, RNA5SP162, RNA5SP18, RNA5SP21, RNA5SP283, RNA5SP442, RNA5SP456, RNA5SP493, RNA5SP55, RNA5SP89,
RNASE11, RNASE2, RNASE3, RNASE4, RNASE6, RNASE7, RNASEH1, RNASEH1-DT, RNASEH2A, RNASEH2B, RNASEH2C, RNASEK, RNASEK-C17orf49, RNASEL, RNASET2, RND1, RND3, RNF10, RNF103, RNF103-CHMP3, RNF11, RNF111, RNF113A, RNF114, RNF115,
RNF121, RNF123, RNF125, RNF126, RNF13, RNF130, RNF135, RNF138, RNF138P2, RNF139, RNF139-DT, RNF14, RNF141, RNF144B, RNF145, RNF146, RNF149, RNF152, RNF157, RNF166, RNF167, RNF168, RNF169, RNF181, RNF182,
RNF185, RNF187, RNF19A, RNF19B, RNF2, RNF20, RNF207, RNF213-AS1, RNF214, RNF215, RNF216, RNF216-IT1, RNF216P1, RNF220, RNF227, RNF24, RNF25, RNF26, RNF31, RNF32, RNF32-DT, RNF34, RNF38, RNF4, RNF40,
RNF41, RNF43, RNF44, RNF5, RNF6, RNF7, RNF8, RNFT1, RNFT1-DT, RNFT2, RNGTT, RNH1, RNMT, RNPC3, RNPC3-DT, RNPEP, RNPEPL1, RNPS1, RNU1-1, RNU1-108P, RNU1-2, RNU11, RNU12, RNU2-17P, RNU2-4P,
RNU2-63P, RNU2-6P, RNU4-1, RNU4-2, RNU4-47P, RNU4ATAC, RNU5A-1, RNU5B-1, RNU5D-1, RNU5E-1, RNU5E-6P, RNU5F-1, RNU6-1, RNU6-1105P, RNU6-1187P, RNU6-1231P, RNU6-1276P, RNU6-2, RNU6-220P, RNU6-406P, RNU6-466P, RNU6-474P, RNU6-643P, RNU6-696P, RNU6-8,
RNU6-9, RNU6-919P, RNU6-92P, RNU6-951P, RNU6-990P, RNU6ATAC, RNU7-200P, RNU7-27P, RNU7-60P, RNVU1-14, RNVU1-15, RNVU1-18, RNVU1-19, RNVU1-2, RNVU1-21, RNVU1-23, RNVU1-27, RNVU1-28, RNVU1-2A, RNVU1-3, RNVU1-4, RNVU1-6, RNY1, RNY3, RO60,
ROBO1, ROBO3, ROCK1, ROCK1P1, ROCK2, ROGDI, ROM1, ROMO1, ROPN1L, ROR1, RORA, RORA-AS1, RORC, RP2, RP9, RP9P, RPA1, RPA2, RPA3, RPAIN, RPAP1, RPAP2, RPAP3, RPE, RPF1,
RPF2, RPGR, RPGRIP1, RPGRIP1L, RPH3A, RPIA, RPL10, RPL10A, RPL10P15, RPL11, RPL12, RPL13, RPL13A, RPL13P5, RPL14, RPL15, RPL17, RPL17-C18orf32, RPL18, RPL18A, RPL19, RPL21, RPL21P122, RPL21P2, RPL21P25,
RPL22, RPL22L1, RPL23, RPL23A, RPL23AP21, RPL23AP5, RPL23AP7, RPL23AP79, RPL23AP82, RPL24, RPL26, RPL26L1, RPL26L1-AS1, RPL26P13, RPL26P35, RPL26P8, RPL27, RPL27A, RPL27P6, RPL28, RPL29, RPL3, RPL30, RPL30P12, RPL31,
RPL31P29, RPL32, RPL32P3, RPL34, RPL34-DT, RPL35, RPL35A, RPL36, RPL36A, RPL36A-HNRNPH2, RPL36AL, RPL36AP48, RPL37, RPL37A, RPL37A-DT, RPL38, RPL39, RPL39L, RPL4, RPL41, RPL5, RPL6, RPL7, RPL7A, RPL7AP47,
RPL7L1, RPL7P17, RPL8, RPL8P5, RPL9, RPLP0, RPLP1, RPLP2, RPN1, RPN2, RPP14, RPP21, RPP25L, RPP30, RPP38, RPP38-DT, RPP40, RPPH1, RPRD1A, RPRD1B, RPRD2, RPS10, RPS10-NUDT3, RPS11, RPS11P4,
RPS12, RPS13, RPS14, RPS15, RPS15A, RPS15AP1, RPS16, RPS17, RPS18, RPS19, RPS19BP1, RPS2, RPS20, RPS20P28, RPS20P29, RPS21, RPS21-DT, RPS23, RPS24, RPS25, RPS25P10, RPS26, RPS27, RPS27A, RPS27L,
RPS28, RPS29, RPS29P32, RPS2P32, RPS3, RPS3A, RPS4X, RPS4XP11, RPS4XP16, RPS5, RPS6, RPS6KA1, RPS6KA2, RPS6KA3, RPS6KA4, RPS6KA5, RPS6KB1, RPS6KB2, RPS6KL1, RPS7, RPS8, RPS9, RPSA, RPSAP31, RPTOR,
RPUSD1, RPUSD2, RPUSD3, RPUSD4, RRAGA, RRAGB, RRAGC, RRAGC-DT, RRAGD, RRAS, RRAS2, RRBP1, RREB1, RRM1, RRM2, RRM2B, RRN3, RRN3P1, RRP1, RRP12, RRP15, RRP1B, RRP36, RRP7A, RRP7BP,
RRP8, RRP9, RRS1, RRS1-DT, RSAD1, RSAD2, RSBN1, RSBN1L, RSF1, RSL1D1, RSL24D1, RSPH1, RSPH1-DT, RSPH14, RSPH3, RSPH4A, RSPRY1, RSRC1, RSRC2, RSRP1, RSU1, RTBDN-AS1, RTCA, RTCB, RTEL1,
RTEL1-TNFRSF6B, RTF1, RTF2, RTKN2, RTL10, RTL8A, RTN2, RTN3, RTN4, RTN4IP1, RTN4R, RTN4RL1, RTRAF, RTTN, RUBCN, RUBCNL, RUFY1, RUFY2, RUFY3, RUMY1, RUMY2, RUNDC1, RUNX2, RUNX3, RUSC1,
RUSC1-AS1, RUSF1, RUSF1-DT, RUVBL2, RWDD1, RWDD2A, RWDD2B, RWDD3, RWDD3-DT, RWDD4, RXFP4, RXRA, RXRB, RXYLT1, RYK, S100A10, S100A11, S100A14, S100A16, S100A2, S100A4, S100A5, S100A6, S100A8, S100A9,
S100B, S100PBP, S1PR1, S1PR2, S1PR3, S1PR4, SAAL1, SAC3D1, SACK1D, SACK1G, SACM1L, SACS, SAE1, SAFB, SAFB2, SAG, SAMD10, SAMD11, SAMD13, SAMD15, SAMD4B, SAMD8, SAMD9, SAMHD1, SAMM50,
SAMSN1, SAMTOR, SANBR, SAP130, SAP18, SAP30, SAP30-DT, SAP30BP, SAP30L, SAP30L-AS1, SAPCD2, SAR1A, SAR1B, SARAF, SARM1, SARNP, SARS1, SARS2, SART1, SART3, SASH1, SASH3, SASS6, SAT1, SAT1-DT,
SATB1, SATB2, SATB2-AS1, SAV1, SAXO1, SAXO2, SAXO5, SAXO6, SAYSD1, SBDS, SBDSP1, SBF1, SBF2, SBF2-AS1, SBK1, SBNO1, SBNO1-AS1, SBNO2, SC5D, SCAANT1, SCAF1, SCAF11, SCAF4, SCAF8, SCAI,
SCAMP1, SCAMP1-AS1, SCAMP2, SCAMP3, SCAMP4, SCAMP5, SCAND1, SCAP, SCAPER, SCARB1, SCARB2, SCARNA16, SCARNA2, SCAT1, SCCPDH, SCD, SCD5, SCFD1, SCFD2, SCG2, SCG5, SCIMP, SCIRT, SCLT1, SCLY,
SCMH1, SCMH1-DT, SCML2, SCN1B, SCN5A, SCN8A, SCNN1A, SCO1, SCO2, SCOC, SCP2, SCPEP1, SCRIB, SCRN2, SCRN3, SCUBE1-AS1, SCUBE2, SCYL1, SCYL2, SCYL3, SDAD1, SDAD1P1, SDC1, SDCBP, SDCBP2-AS1,
SDCCAG8, SDE2, SDF2, SDF2L1, SDF4, SDHA, SDHAF1, SDHAF2, SDHAF3, SDHAF4, SDHAP1, SDHAP2, SDHAP4, SDHB, SDHC, SDHD, SDK2, SDR39U1, SDS, SDSL, SEC11A, SEC11C, SEC13, SEC14L1, SEC16A,
SEC1P, SEC22A, SEC22B, SEC22C, SEC23A, SEC23A-AS1, SEC23B, SEC23IP, SEC24A, SEC24B, SEC24B-AS1, SEC24C, SEC24D, SEC31A, SEC61A1, SEC61A2, SEC61B, SEC61G, SEC61G-DT, SEC62, SEC63, SECISBP2, SECISBP2L, SECTM1, SEH1L,
SEL1L, SEL1L2, SELENBP1, SELENOF, SELENOH, SELENOI, SELENOK, SELENOM, SELENON, SELENOO, SELENOOLP, SELENOS, SELENOT, SELENOW, SELPLG, SEM1, SEMA3A, SEMA3B, SEMA3C, SEMA3D, SEMA3F, SEMA3G, SEMA4A, SEMA4B, SEMA4C,
SEMA4D, SEMA4F, SEMA4G, SEMA5B, SEMA7A, SENCR, SENP1, SENP2, SENP3, SENP5, SENP6, SENP7, SENP8, SEPHS1, SEPSECS, SEPTIN1, SEPTIN11, SEPTIN2, SEPTIN3, SEPTIN4-AS1, SEPTIN5, SEPTIN6, SEPTIN7, SEPTIN7-DT, SEPTIN7P13
